Organism: Danio rerio
Source: Gene Ontology annotations
Aspect: molecular function
Evidence codes: IBA biological aspect of ancestor

Genes annotated directly (2):
- slc25a17l (solute carrier family 25 member 17-like): enables, IBA
- slc25a17 (solute carrier family 25 member 17): enables, IBA

GO term: FMN transmembrane transporter activity
Enables the directed movement of flavine mononucleotide (FMN) from one side of a membrane to the other.
Identifier: GO:0044610
Synonyms: flavine mononucleotide transmembrane transporter activity
Parent terms: is a nucleotide transmembrane transporter activity; is a carbohydrate derivative transmembrane transporter activity
